Organism: Homo sapiens
Source: Enrichr library Azimuth 2023
Set type: marker genes of a cell type
Resource: https://azimuth.hubmapconsortium.org/

Genes (9):
- ARHGAP10 (Rho GTPase activating protein 10)
- KLHL14 (kelch like family member 14)
- LRFN5 (leucine rich repeat and fibronectin type III domain containing 5)
- NDST4 (N-deacetylase and N-sulfotransferase 4)
- NEGR1 (neuronal growth regulator 1)
- NLGN1 (neuroligin 1)
- NMU (neuromedin U)
- PIK3CD (phosphatidylinositol-4,5-bisphosphate 3-kinase catalytic subunit delta)
- SST (somatostatin)

Gene set: Motor Cortex-cluster-SST+ PIK3CD+ Layer 5-6 GABAergic Neuron
